Gene list: CDK6
Species: Homo sapiens
Database: Enrichr library BioPlex 2017
Set type: proteins that physically interact with the named protein or belong to its complex
Resource: http://bioplex.hms.harvard.edu/

Genes (17):
- HSP90AA5P (heat shock protein 90 alpha family class A member 5, pseudogene)
- CDKN1C (cyclin dependent kinase inhibitor 1C)
- CCNT2 (cyclin T2)
- CDKN2C (cyclin dependent kinase inhibitor 2C)
- CDKN2A (cyclin dependent kinase inhibitor 2A)
- CDKN1B (cyclin dependent kinase inhibitor 1B)
- CDKN2B (cyclin dependent kinase inhibitor 2B)
- CDKN1A (cyclin dependent kinase inhibitor 1A)
- FKBP5 (FKBP prolyl isomerase 5)
- CDKN2D (cyclin dependent kinase inhibitor 2D)
- CCND3 (cyclin D3)
- MCF2L2 (MCF.2 cell line derived transforming sequence-like 2)
- UBE2W (ubiquitin conjugating enzyme E2 W)
- EIF2AK1 (eukaryotic translation initiation factor 2 alpha kinase 1)
- CALHM5 (calcium homeostasis modulator family member 5)
- PAK4 (p21 (RAC1) activated kinase 4)
- CCNT1 (cyclin T1)
